histone deacetylase activity, hydrolytic mechanism
Mus musculus, Gene Ontology annotations

Catalysis of the reaction: H2O + N6-acetyl-L-lysyl-[histone] = acetate + L-lysyl-[histone].

Identifier: GO:0141221
Synonyms: histone deacetylase activity, NAD-independent
Parent terms: is a histone deacetylase activity; is a hydrolase activity, acting on carbon-nitrogen (but not peptide) bonds, in linear amides
Child terms with annotated genes: histone H3K14 deacetylase activity, hydrolytic mechanism (1); histone H3K9 deacetylase activity, hydrolytic mechanism (2); histone H4K16 deacetylase activity, hydrolytic mechanism (2); histone H4K12 deacetylase activity, hydrolytic mechanism (1)
Aspect: molecular function
Evidence codes: EXP inferred from experiment; IEA electronic annotation; ISO sequence orthology; ISS sequence or structural similarity

Genes annotated directly (9):
- Hdac1 (histone deacetylase 1): enables, EXP PMID:10615135; EXP PMID:21960634; IEA; ISO
- Hdac11 (histone deacetylase 11): enables, IEA; ISO
- Hdac2 (histone deacetylase 2): enables, EXP PMID:18754010; IEA; ISO
- Hdac3 (histone deacetylase 3): enables, IEA; ISO
- Hdac4 (histone deacetylase 4): enables, IEA; ISS; ISO
- Hdac5 (histone deacetylase 5): enables, IEA
- Hdac7 (histone deacetylase 7): enables, EXP PMID:10984530; EXP PMID:11279209; IEA
- Hdac8 (histone deacetylase 8): enables, IEA; ISS; ISO
- Hdac9 (histone deacetylase 9): enables, ISO

Further genes annotated to more specific terms (2):
Sirt1 Sirt6
